PTPN21 (Homo sapiens): relations recorded in curated interaction databases

PTPN21 interacts with ACAD8 (BioGRID) [PMID 27432908]; AHCYL1 (BioGRID) [PMID 27432908]; AHCYL2 (BioGRID) [PMID 27432908]; AJUBA (IntAct/BioGRID) [PMID 27880917, 33961781]; AKAP1 (HPRD) [PMID 15143158]; AKAP8 (BioGRID) [PMID 28675297]; AKR7A2 (BioGRID) [PMID 27432908]; AMOT (BioGRID) [PMID 27432908]; ARMC8 (BioGRID) [PMID 27432908, 28675297]; ATOSB (IntAct/BioGRID) [PMID 32296183]; BAG3 (IntAct/BioGRID) [PMID 32296183]; BMX (IntAct/BioGRID/HPRD) [PMID 11013262, 32296183]; BPIFB1 (BioGRID) [PMID 27432908]; CATSPER1 (IntAct/BioGRID) [PMID 32296183]; CDK4 (BioGRID) [PMID 27432908]; CEP85 (BioGRID) [PMID 28675297]; CSNK2A1 (BioGRID) [PMID 27432908, 28675297]; CSNK2A2 (BioGRID) [PMID 27432908, 28675297]; CWC22 (IntAct/BioGRID) [PMID 32296183]; DCAF5 (BioGRID) [PMID 27432908]; DCAF8 (BioGRID) [PMID 27432908]; DDX54 (BioGRID) [PMID 28675297]; DNAJB11 (BioGRID) [PMID 27432908]; DUSP7 (BioGRID) [PMID 27432908]; ELP2 (BioGRID) [PMID 27432908].
PTPN21 interacts with ERBB4 (BioGRID) [PMID 25681686]; FBXO17 (IntAct/BioGRID) [PMID 32296183]; GID8 (BioGRID) [PMID 28675297]; GOLGA2 (IntAct/BioGRID) [PMID 32296183]; IFT52 (BioGRID) [PMID 27432908]; IFT56 (BioGRID) [PMID 27432908]; IPO7 (BioGRID) [PMID 28675297]; KIF1C (BioGRID/HPRD) [PMID 9685376, 31217419]; LPP (IntAct/BioGRID) [PMID 27880917, 28675297]; MAEA (BioGRID) [PMID 28675297]; MAGOHB (IntAct/BioGRID) [PMID 32296183]; MOB3C (IntAct/BioGRID) [PMID 32296183]; NAF1 (BioGRID) [PMID 27432908]; NDUFA9 (BioGRID) [PMID 27432908]; NEK6 (IntAct/BioGRID) [PMID 32296183]; NEK7 (BioGRID) [PMID 27432908]; NRG3 (BioGRID) [PMID 25681686]; NSMF (IntAct/BioGRID) [PMID 32296183]; OBSL1 (BioGRID) [PMID 28675297]; PAK5 (IntAct/BioGRID) [PMID 32296183]; PARD6A (IntAct/BioGRID) [PMID 32296183]; PARD6B (IntAct/BioGRID) [PMID 26186194, 28514442, 33961781]; PFDN4 (IntAct/BioGRID) [PMID 27880917]; PFDN6 (IntAct/BioGRID) [PMID 27880917]; PIBF1 (BioGRID) [PMID 32296183].
PTPN21 interacts with PM20D2 (BioGRID) [PMID 27432908]; POLR1B (BioGRID) [PMID 27432908]; POLR1C (BioGRID) [PMID 27432908]; QARS1 (IntAct/BioGRID) [PMID 32296183]; RANBP10 (BioGRID) [PMID 28675297]; RANBP9 (BioGRID) [PMID 28675297]; RASD1 (IntAct/BioGRID) [PMID 32296183]; RHPN1 (IntAct/BioGRID) [PMID 28514442, 33961781]; RMND5A (BioGRID) [PMID 27432908]; RPL19 (BioGRID) [PMID 28675297]; RPL28 (BioGRID) [PMID 28675297]; RPL3 (BioGRID) [PMID 28675297]; RPL35A (BioGRID) [PMID 28675297]; RPL5 (BioGRID) [PMID 28675297]; RTCB (BioGRID) [PMID 28675297]; SLC16A8 (BioGRID) [PMID 28675297]; SNX18 (IntAct/BioGRID) [PMID 32296183]; SRC (IntAct/BioGRID/HPRD) [PMID 7519780, 15143158]; STXBP4 (BioGRID) [PMID 27432908]; TEC (HPRD) [PMID 11013262]; TMX3 (BioGRID) [PMID 27432908]; TRIM14 (IntAct/BioGRID) [PMID 32296183]; TRIP6 (IntAct/BioGRID) [PMID 27432908, 27880917, 28675297]; UBASH3B (IntAct/BioGRID) [PMID 32296183]; USP9X (IntAct/BioGRID) [PMID 27880917].
PTPN21 interacts with UTP20 (HPRD) [PMID 16053918]; VBP1 (IntAct/BioGRID) [PMID 27880917]; VPS26C (IntAct/BioGRID) [PMID 32296183]; WDR26 (BioGRID) [PMID 27432908, 28675297]; WDR5 (BioGRID) [PMID 27432908]; WWC1 (IntAct/BioGRID) [PMID 27432908, 28514442, 33961781]; WWC2 (IntAct/BioGRID) [PMID 27432908, 27880917]; WWP1 (BioGRID) [PMID 27432908, 31340145, 35264565]; YAP1 (BioGRID) [PMID 27432908, 30472188]; YWHAB (BioGRID) [PMID 35271311]; YWHAE (BioGRID) [PMID 35271311]; YWHAG (IntAct/BioGRID) [PMID 28514442, 33961781, 36931259]; YWHAH (IntAct/BioGRID) [PMID 36931259]; YWHAZ (BioGRID) [PMID 35271311]; ZNF497 (IntAct/BioGRID) [PMID 32296183].